Organism: Canis lupus familiaris
Source: Gene Ontology annotations
Aspect: cellular component
Evidence codes: IBA biological aspect of ancestor; IEA electronic annotation

Genes annotated directly (1):
- CWC22 (CWC22 spliceosome associated protein homolog): part of, IBA

Genes annotated directly: part of, IEA (8):
LOC119874741, SF3A1, SF3A2, SF3B1, SF3B3, SF3B4, SF3B5, SNRPB

Genes annotated directly: part of, IBA; IEA (8):
- A0A8I3N1Q1
- BUD13 (BUD13 homolog)
- CCDC12 (coiled-coil domain containing 12)
- CWC25 (CWC25 spliceosome associated protein homolog)
- HTATSF1 (HIV-1 Tat specific factor 1)
- RNF113A (ring finger protein 113A)
- SF3B2 (splicing factor 3b subunit 2)
- YJU2B (YJU2 splicing factor homolog B)

Further genes annotated to more specific terms (65):
TXNL4A, PPIL2, LSM3, IK, AQR, GCFC2, LSM7, CDC5L, LOC100684393, YJU2, SNIP1, PSME3IP1, DHX38, CACTIN, SLU7, PRPF18, LOC111098242, PRPF39, PRKRIP1, PRPF40B, CRNKL1, LOC611221, A0A8I3NQJ9, SNRPC, SRRM1,
NKAP, PRPF8, A0A8I3NPH2, RBM8A, TFIP11, CIRSR, EFTUD2, RBM22, BCAS2, CASC3, A0A8I3N8H4, WDR70, PRPF40A, PPIL4, ISY1, PRPF6, EIF4A3, DHX15, SMU1, PRPF4, PLRG1, PRPF38A, A0A8I3PSY8, PRPF19, DHX8,
SNRPG, U2AF2, PRPF31, DDX42, DHX16, XAB2, PRPF3, A0A8I3S472, SNRNP70, SNRNP40, A0A8I3Q5I9, WBP4, PPWD1, RBMX2, SART1

GO term: U2-type spliceosomal complex
Any spliceosomal complex that forms during the splicing of a messenger RNA primary transcript to excise an intron that has canonical consensus sequences near the 5' and 3' ends.
Identifier: GO:0005684
Synonyms: major (U2-type) spliceosomal complex; major spliceosomal complex
Parent terms: is a spliceosomal complex
Child terms with annotated genes: commitment complex (3); U2-type prespliceosome (19); U2-type precatalytic spliceosome (26); U2-type catalytic step 1 spliceosome (45); U2-type catalytic step 2 spliceosome (22); U2-type post-mRNA release spliceosomal complex (3); U2-type post-spliceosomal complex (1)
